Filippi syndrome
Homo sapiens, Rat Genome Database disease ontology annotations

A syndrome characterized by short stature, microcephaly, syndactyly, intellectual disability, pre- and postnatal growth failure, and facial dysmorphism that has material basis in homozygous or compound heterozygous mutation in the CKAP2L gene on chromosome 2q14.1.

Identifier: DOID:0112194
Synonyms: craniodigital syndrome-mental retardation, Scott type; craniodigital syndrome with mental retardation; FLPIS; Scott-Bryant-Graham syndrome; Scott craniodigital syndrome with mental retardation; syndactyly type I with microcephaly and mental retardation
Parent terms: is a autosomal recessive disease; is a intellectual disability; is a microcephaly; is a syndactyly; is a syndrome; is a Facies; is a Growth Disorders; is a Multiple Abnormalities
Evidence codes: EXP inferred from experiment; IAGP association of genotype and phenotype

Genes annotated directly (1):
- CKAP2L (cytoskeleton associated protein 2L): EXP from CTD; IAGP from ClinVar; IAGP from OMIM; 3 more
